Organism: Danio rerio
Source: FishEnrichr library Phenotype GeneRIF
Set type: genes linked to the term through PubMed papers that mention both

Genes (11):
ccnd1, gli, macf1a, mos, rag1, tlr1, tlr2, tlr3, tlr7, tlr8, tnpo2a

Set: granule cell
